# Klippel-Trenaunay syndrome

Organism: Homo sapiens
Source: Rat Genome Database disease ontology annotations
Evidence codes: IAGP association of genotype and phenotype

A syndrome that is characterized by large cutaneous hemangiomata with hypertrophy of the related bones and soft tissues.

Genes annotated directly (2):
- GNAQ (G protein subunit alpha q): IAGP from ClinVar PMID:23656586
- PIK3CA (phosphatidylinositol-4,5-bisphosphate 3-kinase catalytic subunit alpha): IAGP from ClinVar PMID:15016963; IAGP from ClinVar PMID:18829572; IAGP from ClinVar PMID:22729224; 1 more

Identifier: DOID:2926
Synonyms: ANGIOOSTEOHYPERTROPHIC SYNDROME; Angio Osteohypertrophy Syndrome; Angioosteohypertrophy Syndrome; Angioosteohypertrophy Syndromes; angio-osteohypertrophy syndromes; Congenital Dysplastic Angiopathies
Parent terms: is a syndrome; is a Angiomatosis
